# OS9

Organism: Homo sapiens
Source: Enrichr library BioPlex 2017
Set type: proteins that physically interact with the named protein or belong to its complex
Resource: http://bioplex.hms.harvard.edu/

Genes (54):
AGRN, ASPM, ATF6, ATF6B, B3GALNT2, CCNJL, CERCAM, CNTNAP3, COCH, COL14A1, COL6A1, COLGALT2, DEFB121, DPEP2, EDEM2, EDEM3, EMB, EMILIN2, EPHA4, FRAS1, GALNT18, GGH, HPSE, IL17RA, KLK5,
LAMA1, LAMA5, LAMB1, LAMB2, LONP2, LOXL2, LYZL2, MYO5A, NAAA, P3H3, P3H4, PLXNA1, PLXNA2, PODN, RXYLT1, SELENON, SERPINC1, SLAMF1, SORL1, SULF2, TMEM131, TMTC4, TTC17, TXNDC11, TXNDC16,
UGT1A10, ZNFX1, ZPBP2, ZYG11B
